Organism: Homo sapiens
Source: ChEA3 tissue library, hematopoietic
Content: genes co-expressed with the factor in samples of this tissue

Co-expressed genes (300):
RP11-8L18.2, CH17-53B9.4, DDTP1, AC243790.1, CYP4F29P, BTN2A3P, ZFHX2, NOTCH2P1, F12, COX6B1P3, RP5-905H7.7, LAMP2, PIGT, C1orf74, AGAP2, NADSYN1, RIT1, FIMP1, RPS11, BTF3P15, RP11-536L3.4, RP11-137F15.1, ADAM17, TMEM176A, CT45A11P,
RP11-18B3.2, DAGLA, RAB44, RP11-17E4.1, YJU2B, OR7M1P, KB-67B5.12, OR13E1P, U51561.1, SLC1A4, MRTFA, SLC25A24, CLTCL1, APLP2, LMTK3, POLD1, CRABP1, DOCK2, MXD1, PSMD5, TLR2, RPSAP62, DARS2, HEYL, GZF1,
AC104532.2, PTX4, ATP8B4, MYO1F, TAS2R38, EMB, PREX1, RPL23AP46, RP11-430C7.2, RP11-3M1.3, SUGP2, MYO1G, TCEANC2, AP5B1, MTMR14, MAFG, ANKRA2, MARCKSL1P1, CLDND1, PABIR2, FOSL2, HOMER3, DENND3, IRAK3, DMXL2,
DNAJC27, TMEM170B, RP11-763B22.3, FUT4, SLC1A3, ZNF512B, IRS2, MAPK8IP1, TRAF6P1, LTB4R2, PGBD1, FMNL1, TLR4, BLTP2, AL589743.1, ELF4, RPL23AP63, B4GALT3, GPX7, SAT2, ZNF142, KB-1073A2.1, NCF2, ITGAM, PTPRC,
GMIP, RP11-39E3.4, SLC22A15, RP3-431A14.4, ASCC2, SRGN, VSIR, EMILIN2, MYADM, MCL1, LYZ, NPHP4, CCDC150, ITGB2, IL17RA, PPIF, SMG5, SEPHS1P7, SPI1, AC006946.12, ARPC2, TRBV5-3, STX11, NFIL3, CFD,
CACNA1C, AC008746.10, PARVG, PELI1, FLNA, AC008834.2, AHNAK, BAK1P2, SIRPD, RP11-346J10.2, CTDP1, SLC22A12, AGFG1, AC005838.2, PRAM1, UCP1, FOCAD, ARHGAP4, AC254560.1, CD58, RP11-382J24.2, SLC75A1, DDX50P2, FAM199X, ACSL1,
PROK2, RFLNB, TMTC2, MAN2B1, NFAM1, CSF3R, METTL23, CBX6, CSGALNACT2, KB-1592A4.16, ANKRD28, CFP, OSBPL5, AC004006.2, RALGAPA2, SIRPB2, PCNX1, GAS7, ATG16L2, CCDC88B, SIGLEC14, RP11-404P21.9, RP11-402G3.6, GCSHP5, CYBA,
CPNE7, C1orf198, CDC42, HNRNPA3P13, NBEAL2, TMEM256P1, RBM15, TNFAIP2, FNDC3B, KCNAB2, MAPKAPK2, UBC, KLF7, FRAT1, C1RL, SUN2, RP11-12M9.4, SIRPA, ATL1, H2AC21, MACROH2A1, JUNB, ARHGAP45, RIN3, RP4-669L17.8,
TGOLN2, NPEPL1, RBM22, LRRC4, MNDA, TAAR8, CSTA, PIWIL4, CLSTN3, FES, MICAL1, BIN2, CACNA2D4, PEX2, DGKZ, CICP16, SLC6A6, VIM, WASH5P, ARHGAP9, RNF166, SIRPB1, THEMIS2, ENGASE, TRIB1,
RP11-141C7.3, SSH3, KIF21B, HK3, OGG1, TNRC18, MIDN, LRCH4, ANXA1, GRK2, RP11-490K7.4, AC000078.5, ATXN1L, DENND5A, KMT2D, APOBR, CEBPA, S100A9, HDAC4, CICP14, MTRF1L, IRF2BP2, GRN, EFHD2, PLCG2,
CLEC4D, AC093162.5, PHAF1, ADPGK, MYO15B, EEF1A1P32, RPGR, KRT8P46, ARRB2, MTND3P13, CLEC12A, GAA, RP11-403F21.4, RELT, RP4-576H24.2, RAB27A, MIER1, ADAM8, WAS, RP1-229K20.5, FGR, TRBV7-2, YTHDF1, H2AC18, RP11-65B7.2,
NAMPT, RP11-99A14.1, PARP8, CUL9, SLC38A10, PLBD1, RP11-934B9.3, DUSP1, ATF4, RREB1, CYBB, ARPC4-TTLL3, RPL7AP15, STRIP1, RP11-420A21.1, BST1, ATP2B1, RP11-927P21.6, PPP1R15A, PCGF3, ZBTB7B, ITPRID2, UGT1A10, EVI2B, NKAIN2

Transcription factor: ZNF516 (zinc finger protein 516)
